Structure: vpi2DL
Species: Caenorhabditis elegans
Database: Alliance of Genome Resources curated wild-type expression
Description: Pharyngo-intestinal valve
Identifier: WBbt:0004508
Parent terms: is a pharyngeal-intestinal valve cell

Genes expressed here (1):
- pnc-1 (nicotinamidase): (Nematoda Life Stage, in situ reporter) PMID:24753121
